# protein catabolic process in the vacuole (GO:0007039)

Organism: Mus musculus
Source: miEAA, GO Annotations indirect mature

microRNAs (1):
mmu-miR-27a-3p
